Disease: infantile parkinsonism-dystonia 2
Species: Xenopus tropicalis
Database: Alliance of Genome Resources disease annotations
Description: A movement disease characterized by parkinsonism, dystonia, poor fine motor skills, and autonomic dysfunction including abnormal sweating, cold extremities, and poor sleep that has material basis in homozygous mutation in the SLC18A2 gene on chromosome 10q25.3.
Identifier: DOID:0070490
Synonyms: brain dopamine-serotonin vesicular transport disease; brain monoamine vesicular transport disease; PKDYS2; SLC18A2-RELATED CONDITION
Parent terms: is a autosomal recessive disease; is a dopamine transporter deficiency syndrome
Evidence codes: IEA electronic annotation

Associated genes (1):
- slc18a2 (solute carrier family 18 member A2): implicated via orthology, IEA based on SLC18A2 (Hsa)
